Structure: ABalppapap
Species: Caenorhabditis elegans
Database: Alliance of Genome Resources curated wild-type expression
Description: embryonic cell
Identifier: WBbt:0006188
Parent terms: is a embryonic cell

Genes expressed here (2):
- egl-18 (Putative transcription factor egl-18): (Nematoda Life Stage, in situ reporter) PMID:11532911
- elt-6 (Transcription factor elt-6): (Nematoda Life Stage, in situ reporter) PMID:11532911
